kinocilium
Sus scrofa, Gene Ontology annotations

A nonmotile primary cilium that is found at the apical surface of auditory receptor cells. The kinocilium is surrounded by actin-based stereocilia.

Identifier: GO:0060091
Parent terms: is a neuron projection; is a 9+2 non-motile cilium; part of stereocilium bundle; part of organelle
Child terms with annotated genes: kinociliary basal body (2)
Aspect: cellular component
Evidence codes: IBA biological aspect of ancestor; IEA electronic annotation

Genes annotated directly (6):
- RSPH9 (radial spoke head component 9): located in, IEA
- DCDC2 (doublecortin domain containing 2): is active in, IBA | located in, IEA
- CDC14A (cell division cycle 14A): located in, IEA
- STRC (stereocilin): is active in, IBA | located in, IEA
- LOC100515559 (uncharacterized LOC100515559): is active in, IBA | located in, IEA
- KNCN (kinocilin): is active in, IBA

Further genes annotated to more specific terms (2):
- IFT20 (intraflagellar transport 20)
- MKKS (MKKS centrosomal shuttling protein)
